# TG(20:1(11Z)/18:1(9Z)/24:1(15Z))

Organism: Homo sapiens
Source: Harmonizome dataset HMDB Metabolites of Enzymes
Set type: metabolite
Association: protein-metabolite associations by manual literature curation
Measurement: association by literature curation

Genes (34):
- APOA1 (apolipoprotein A1)
- APOA4 (apolipoprotein A4)
- APOA5 (apolipoprotein A5)
- APOB (apolipoprotein B)
- APOC3 (apolipoprotein C3)
- APOE (apolipoprotein E)
- CD36 (CD36 molecule (CD36 blood group))
- CEL (carboxyl ester lipase)
- CES1 (carboxylesterase 1)
- CETP (cholesteryl ester transfer protein)
- CPT1A (carnitine palmitoyltransferase 1A)
- CPT1B (carnitine palmitoyltransferase 1B)
- CPT2 (carnitine palmitoyltransferase 2)
- DGAT1 (diacylglycerol O-acyltransferase 1)
- DGAT2 (diacylglycerol O-acyltransferase 2)
- LIPA (lipase A, lysosomal acid type)
- LIPC (lipase C, hepatic type)
- LIPE (lipase E, hormone sensitive type)
- LIPF (lipase F, gastric type)
- LIPG (lipase G, endothelial type)
- LPL (lipoprotein lipase)
- MGLL (monoglyceride lipase)
- MOGAT1 (monoacylglycerol O-acyltransferase 1)
- MOGAT2 (monoacylglycerol O-acyltransferase 2)
- MOGAT3 (monoacylglycerol O-acyltransferase 3)
- MTTP (microsomal triglyceride transfer protein)
- P4HB (prolyl 4-hydroxylase subunit beta)
- PLB1 (phospholipase B1)
- PNLIP (pancreatic lipase)
- PNLIPRP1 (pancreatic lipase related protein 1)
- PNLIPRP2 (pancreatic lipase related protein 2 (gene/pseudogene))
- PNPLA3 (patatin like domain 3, 1-acylglycerol-3-phosphate O-acyltransferase)
- PNPLA4 (patatin like domain 4, phospholipase and triacylglycerol lipase)
- SLC27A1 (solute carrier family 27 member 1)

Link: http://www.hmdb.ca/metabolites/HMDB50493
